# tube formation

Organism: Gallus gallus
Source: Gene Ontology annotations
Aspect: biological process
Evidence codes: IBA biological aspect of ancestor; IEA electronic annotation

Creation of the central hole of a tube in an anatomical structure through which gases and/or liquids flow.

Genes annotated directly (1):
- SDCCAG8 (serologically defined colon cancer antigen 8): involved in, IBA

Genes annotated directly: involved in, IEA (5):
NOTCH1, YWHAZ, DAB2IP, ITGB1BP1, ATOH8

Further genes annotated to more specific terms (36):
PTCH1, GREM1, CDH7, LHX1, MTHFD1L, SIM1, NOG, OSR1, HOXA1, LRP2, LOC107049953, BMP7, SCRIB, GDNF, PRICKLE1, MTHFD1, CDH2, IRX2, BMP4, IRX1, PODXL, BMP5, GRHL3, KDM2B, TCAP,
PROX1, RALA, PLXNB2, GATA3, PHACTR4, DEAF1, VASP, TGFB2, A0A8V0XTP1, A0A8V1A7R6, TRAF6

Identifier: GO:0035148
Synonyms: tube lumen formation
Parent terms: is a anatomical structure formation involved in morphogenesis; part of tube morphogenesis
Child terms with annotated genes: tube closure (16); semicircular canal formation (1); epithelial tube formation (35)
